Pathway: Extra-nuclear estrogen signaling
Species: Rattus norvegicus
Database: Reactome, Enrichment Map gene sets
Identifier: R-RNO-9009391.1
Note: members projected from human orthologs

Genes (49):
- Esr1 (estrogen receptor 1)
- Zdhhc7 (zDHHC palmitoyltransferase 7)
- Tgfa (transforming growth factor alpha)
- Nras (NRAS proto-oncogene, GTPase)
- Uhmk1 (U2AF homology motif kinase 1)
- Prmt1 (protein arginine methyltransferase 1)
- Egf (epidermal growth factor)
- Gnai3 (G protein subunit alpha i3)
- Cav1 (caveolin 1)
- Akt3 (AKT serine/threonine kinase 3)
- Strn (striatin)
- Prkcz (protein kinase C, zeta)
- Mmp3 (matrix metallopeptidase 3)
- Pik3r2 (phosphoinositide-3-kinase regulatory subunit 2)
- Sphk1 (sphingosine kinase 1)
- Hsp90aa1 (heat shock protein 90 alpha family class A member 1)
- Gnat3 (G protein subunit alpha transducin 3)
- Egfr (epidermal growth factor receptor)
- S1pr3 (sphingosine-1-phosphate receptor 3)
- Kras (KRAS proto-oncogene, GTPase)
- Ptk2 (protein tyrosine kinase 2)
- Hras (HRas proto-oncogene, GTPase)
- Areg (amphiregulin)
- Btc (betacellulin)
- Nos3 (nitric oxide synthase 3)
- Mapk1 (mitogen activated protein kinase 1)
- Gnai2 (G protein subunit alpha i2)
- Calm3 (calmodulin 3)
- Cav2 (caveolin 2)
- Shc1 (SHC adaptor protein 1)
- Pik3r3 (phosphoinositide-3-kinase regulatory subunit 3)
- Pik3ca (phosphatidylinositol-4,5-bisphosphate 3-kinase, catalytic subunit alpha)
- Xpo1 (exportin 1)
- Zdhhc21 (zDHHC palmitoyltransferase 21)
- Igf1r (insulin-like growth factor 1 receptor)
- Src (SRC proto-oncogene, non-receptor tyrosine kinase)
- Esr2 (estrogen receptor 2)
- Hbegf (heparin-binding EGF-like growth factor)
- Foxo3 (forkhead box O3)
- Ereg (epiregulin)
- Mmp2 (matrix metallopeptidase 2)
- Pik3r1 (phosphoinositide-3-kinase regulatory subunit 1)
- Cdkn1b (cyclin-dependent kinase inhibitor 1B)
- Mmp9 (matrix metallopeptidase 9)
- Akt2 (AKT serine/threonine kinase 2)
- Gnai1 (G protein subunit alpha i1)
- Mmp7 (matrix metallopeptidase 7)
- Akt1 (AKT serine/threonine kinase 1)
- Pdpk1 (3-phosphoinositide dependent protein kinase-1)
